# outer dynein arm assembly

Organism: Xenopus tropicalis
Source: Gene Ontology annotations
Aspect: biological process
Evidence codes: IBA biological aspect of ancestor; IEA electronic annotation; ISS sequence or structural similarity

The aggregation, arrangement and bonding together of a set of components to form an axonemal dynein outer arm, an outer arm structure present on the outer doublet microtubules of ciliary and flagellar axonemes.

Genes annotated directly (5):
- zmynd10 (zinc finger MYND-type containing 10): acts upstream of or within, IEA | involved in, IBA
- daw1 (dynein assembly factor with WDR repeat domains 1): acts upstream of positive effect, ISS
- odad4 (outer dynein arm docking complex subunit 4): acts upstream of or within, IEA
- dnaaf11 (dynein axonemal assembly factor 11): acts upstream of or within, ISS | involved in, IBA
- odad3 (outer dynein arm docking complex subunit 3): acts upstream of or within, IEA | involved in, IBA

Genes annotated directly: involved in, IBA (7):
- dnaaf4 (dynein axonemal assembly factor 4)
- dnaaf5 (dynein, axonemal, assembly factor 5)
- dnai1 (dynein, axonemal, intermediate chain 1)
- dnai2 (dynein axonemal intermediate chain 2)
- dnal1 (dynein, axonemal, light chain 1)
- lrrc61 (leucine rich repeat containing 61)
- odad1 (outer dynein arm docking complex subunit 1)

Identifier: GO:0036158
Synonyms: ODA assembly
Parent terms: is a axonemal dynein complex assembly
